Organism: Homo sapiens
Source: Harmonizome dataset CCLE Cell Line Proteomics
Set type: cell line
Association: gene-cell line associations by differential expression of genes across cell lines
Measurement: protein expression by mass spectrometry

Genes (320):
SLC9A7, DGKA, ZBTB20, RAPGEF2, UNC13D, KCNMA1, WNT5A, IGFBP5, EPPK1, MTHFR, TIMM13, PHF1, APBB1, TUBE1, CAB39L, PLCD3, PCYOX1L, LRRC57, SCN11A, PPP1R14C, SLC25A16, MTERF3, BCCIP, HIKESHI, DDHD1,
FIBP, GMEB1, HACD2, RNF167, CENPM, DLG1, CBX8, TPRG1L, CNPY4, GTPBP3, GEMIN7, RALGPS2, IPO9, MED19, RDH14, PDS5A, ADAT2, PMS1, REXO1, PQBP1, MEF2D, CPSF6, MUC16, DAPK1, IFI27L2,
CAND1, RIPK2, KAT6B, APC2, PNPO, PADI3, NADK, RAB3IP, CSE1L, MPST, RP9, MISP, WRAP53, ALAD, FAM168A, CDA, RPL8, ABHD11, PKHD1L1, EBF4, DPEP1, RIN2, IFT81, SYT7, ASB9,
FRMD6, MVP, URM1, PITPNB, PRDM10, ELF3, TBL3, KIFBP, SEPTIN7, THUMPD1, GMDS, ATG2B, ARID1B, COPG1, KIF1A, PCDH1, RBMX, LARP7, GAB1, MIA2, PARD3B, NDUFA12, UBXN6, PHF6, COL6A3,
ZNF512B, KMT2D, BPGM, DCAF6, ETV3, ACAD10, BUB1, TRPM7, TMEM94, LOXL3, NDUFB5, YAF2, XRN1, CNBP, NOL9, GRHPR, URGCP, RBPJ, PANX2, GTF3C5, SIRT7, RPS5, C22orf39, GALNT12, OXSM,
SEMA7A, TMEM164, MANBAL, MRI1, ATP5PF, ELP5, ZSCAN18, RCC2, ARMH3, MRPL42, UBASH3A, ATP6V1D, CAD, TCEAL3, RMC1, SH3GL1, GID4, ACO2, EIF3H, GEMIN5, MGP, CASP8, ADAM10, NFAT5, HEATR6,
FUBP3, GLUD2, ADISSP, GPX3, IL1RAP, ITPRIPL2, CLDN7, GNB1, FLYWCH1, DPCD, MT1L, CHD1, CHKA, YRDC, FH, COX6A1, CHKB, RNF2, EIF6, EFHD2, LSP1, CARD19, EXOSC5, CGN, SPTBN2,
TGOLN2, MIOS, TMBIM1, KRT35, SAFB2, RPS28, RNF187, H1-3, MDK, WDR13, METTL8, PTP4A1, OCIAD1, AGPAT3, TOP3A, SLC9A8, ICMT, RPSA, SMARCB1, SCARB1, CHST3, COL12A1, NUDT1, AHSA1, PSMC3,
PRADC1, YIPF1, UBA2, ZRSR2, KLC1, GFM1, FRK, INPP4B, LIMCH1, STXBP3, PPM1A, MLLT6, FEM1B, MINK1, RPL13A, CHERP, NUP35, SLC25A22, MORC3, SIPA1L3, RSPRY1, PIP5K1A, TFIP11, RIC8B, CDC25C,
UROS, UBR7, MAPK14, SFXN2, SLC6A9, SLC29A2, MCRIP2, BCOR, RRBP1, LCN2, SEPSECS, NUDT9, TMX3, TFAP2C, GOLM2, NDUFB8, DNM1L, PIAS4, WDR46, RYBP, USP51, HSD17B2, SKA1, CDH11, TAX1BP1,
RAB30, RAB25, DACH1, IRF2BP2, ADNP, BRI3, EPS8L1, USP10, MYH11, TWNK, MED17, AKR1A1, CHP1, CAPN7, ALDH9A1, CORO1B, DGCR8, PGAP1, SRRT, CISD1, TUBB6, PDLIM7, NEURL4, WDR59, TUBG2,
DYM, STON2, ASF1B, NDEL1, TPST2, PSMC2, C1orf21, SLC39A14, ANTKMT, CFDP1, TM7SF2, IRF2BPL, SF3B3, SF3B4, PLXNA1, METTL3, NUFIP1, PKNOX1, UQCC1, ZNHIT2, MAP4, DCAF16, AP4B1, ANLN, GBF1,
ZER1, RIC1, PIK3CD, AARS1, RIOK3, CLIP1, CLPTM1, RNGTT, MYG1, ARL14EP, PSIP1, STEAP4, DPY19L4, ARNT, SCD, ATG14, TANGO2, SUCLG1, ISOC2, CCNC

Set: KMRC1_KIDNEY
Renal Clear Cell Carcinoma cell line (Cancer Cell Line Encyclopedia)
Link: https://depmap.org/portal/cell_line/KMRC1_KIDNEY
